H3K27ac ES-Bruce4 mm9
Mus musculus, Enrichr library ENCODE Histone Modifications 2015

Set type: genes marked by a histone modification in a cell type, from ChIP-seq
Resource: http://genome.ucsc.edu/ENCODE/downloads.html

Genes (2000):
0610039K10Rik, 1110004F10Rik, 1110019D14Rik, 1110036E04Rik, 1110046J04Rik, 1110059E24Rik, 1110059G10Rik, 1700001G11Rik, 1700003G18Rik, 1700007L15Rik, 1700008J07Rik, 1700008O03Rik, 1700016H13Rik, 1700017J07Rik, 1700026F02Rik, 1700031A10Rik, 1700102P08Rik, 1700110K17Rik, 1700113A16Rik, 1810030O07Rik, 1810062O18Rik, 2010109A12Rik, 2010320M18Rik, 2210408F21Rik, 2310010J17Rik,
2310011J03Rik, 2310030G06Rik, 2310068J16Rik, 2610035F20Rik, 2610306M01Rik, 2810002D19Rik, 2810013P06Rik, 2810454H06Rik, 2900060B14Rik, 3110021A11Rik, 3110040N11Rik, 3300002I08Rik, 4732416N19Rik, 4833417C18Rik, 4833420G17Rik, 4833439L19Rik, 4921524J17Rik, 4921536K21Rik, 4930465K10Rik, 4930481A15Rik, 4930487H11Rik, 4930509E16Rik, 4930525G20Rik, 4930539J05Rik, 4930547E08Rik,
4930550C14Rik, 4930555B11Rik, 4930556M19Rik, 4933405D12Rik, 4933416M07Rik, 4933433G15Rik, 5530601H04Rik, 6230400D17Rik, 8430429K09Rik, 9230116N13Rik, 9330020H09Rik, 9330133O14Rik, 9430015G10Rik, 9430083A17Rik, 9530051G07Rik, A230028O05Rik, A230056P14Rik, A230072C01Rik, A330069E16Rik, A630089N07Rik, A930007I19Rik, Aak1, Abcb10, Abcb7, Abcc10,
Abcd3, Abi1, Abi2, Abi3, Abl1, Acads, Acbd5, Accs, Acd, Aco1, Acot13, Acot9, Acox1, Actg1, Actn3, Actn4, Actr8, Acvr2a, Acvr2b, Adam17, Adat3, Adk, Adnp, Adprh, Adprm,
Adsl, ADSS, Aen, Afg2a, Agk, Ago1, Agpat4, Agrp, Ahnak, Ahsa1, AI467606, AI597479, Aimp1, AK010878, Ak4, Akap17b, Akap19, Akap8, Akap9, Akirin2, Akr1b10, Akt2, Aktip, Alad, Aldh3a2,
Alg14, Alg2, Alg8, Alkbh1, Alkbh8, Amacr, Ambra1, Amdhd2, Anapc10, Anapc15, Anapc16, Ankib1, Ankle2, Ankrd50, Anln, Ano6, Antkmt, Aox1, Ap1g2, Ap1s3, Ap4b1, Ap5b1, Ap5m1, Ap5s1, Apaf1,
Apbb3, Apela, Apoc1, Apol7d, Aptx, Arcn1, Arfip1, Arfrp1, Arglu1, Arhgap11a, Arhgap35, Arhgap9, Arhgef25, Arhgef9, Arid4b, Arih1, Arl14ep, Arl6ip6, Armc10, Armc6, Armc8, Armcx1, Armh1, Armh3, Arpc4,
Arsg, Asap3, Ascc1, Ascc3, Ash2l, Asns, Atad2, Atat1, Atf2, Atf4, Atf5, Atf7, Atf7ip, Atg5, Atm, Atp11b, Atp13a1, Atp1b1, Atp5f1b, Atp5mc1, Atp6v0c, Atp6v0c-ps2, Atp6v0e, Atp6v1e1, Atpsckmt,
Atrx, Atxn10, AU019823, AU040972, Avl9, Avpi1, AW209491, Azi2, Azin1, B130034C11Rik, B330016D10Rik, B3galt4, B3galt6, B3gat3, B430319G15Rik, B4galt1, B4galt3, B930092H01Rik, Babam2, Bag4, Bak1, Baz2b, BB557941, Bbs2, Bbx,
BC016423, BC020402, BC025920, BC028528, BC030307, BC037704, BC048644, BC052040, BC053749, BC056474, BC064078, BC090627, BC096441, Bcap31, Bccip, Bckdk, Bcl2l12, Bcl7a, Bclaf1, Bclaf3, Bco2, Bend5, Bex1, Birc3, Bkgd,
Blmh, Bltp2, Bmerb1, Bnip1, Bnip2, Bnipl, Bola1, Bora, Borcs8, Brd9, Brms1l, Brpf1, Brwd1, Btbd2, Btbd9, Btd, Bud13, Bud31, Bvht, Bzw1, C1galt1c1, C1rl, C230035I16Rik, C530005A16Rik, C87436,
C920006O11Rik, C920021L13Rik, Cactin, Cacul1, Calm2, Caml, Capg, Capn1, Capn10, Caprin1, Carf, Carhsp1, Cblb, Cbr4, Cby1, Cc2d1a, Ccdc124, Ccdc125, Ccdc127, Ccdc138, Ccdc14, Ccdc15, Ccdc157, Ccdc167, Ccdc171,
Ccdc18, Ccdc25, Ccdc28a, Ccdc28b, Ccdc51, Ccdc73, Ccdc9, Ccdc92, Ccdc97, Ccnc, Ccng2, Ccni, Ccnt1, Ccnt2, Cct2, Cct3, Cct6b, Cd164, Cd2ap, Cd38, Cd47, Cd68, Cd80, Cdc123, Cdc42ep5,
Cdc73, Cdk1, Cdk13, Cdk2, Cdk5rap1, Cdk5rap3, Cdkal1, Cdkl2, Cdkn1a, Cdkn1b, Cdnf, Celrr, Cenpc1, Cenpo, Cenps, Cep162, Cep250, Cep44, Cep55, Cep57, Cep63, Cep83os, Cers5, Cert1, Cetn3,
Cfap418, Cfap68, Cflar, Cfp, Cggbp1, Chac2, Chaserr, Chchd1, Chchd2, Chd2, Chd4, Chek1, Chkb, Chmp4c, Chordc1, Chrac1, Chrna9, Cic, Cip2a, Cirbp, Cklf, Clasp1, Cldn34c1, Cldn7, Clec2d,
Clk1, Cln5, Clvs2, Cnih1, Cnot12, Cnot2, Cnot9, Cnpy3, Cnpy4, Cntrl, Cntrob, Coa4, Coa7, Cog1, Cog5, Coil, Commd1, Commd7, Copa, Cops5, Cops7a, Cops8, Coq3, Coq7, Cox16,
Cox17, Cox20, Cox6b1, Cox7b, Cox7c, Cpsf2, Cpt1b, Cr1l, Crat, Crcp, Creb1, Creb3l4, Creld1, Crim1, Crtc2, Cs, Cse1l, Cspp1, Csrnp1, Csrnp3, Csrp2, Cst3, Cstf1, Scp2, Ctdsp2, Ctnnd1,
Ctps2, Ctr9, Ctsb, Ctsl, Cul5, Cwc25, Cwc27, Cwf19l1, Cxxc5, Cyb561d1, Cyb5r2, Cyba, Cyfip1, Cyp20a1, Cyp51, Cyrib, Cysltr1, D2hgdh, D330041H03Rik, D7Ertd143e, Dapp1, Dars1, Dars2, Dbf4, Dbi,
Dbnl, Dbr1, Dcaf11, Dcaf17, Dcaf4, Dcaf8, Dclre1b, Dctn4, Dctn6, Ddah2, Ddhd2, Ddias, Ddrgk1, Ddx11, Ddx21, Ddx39a, Ddx39b, Ddx59, Dedd, Def6, Defb1, Degs1, Dennd6a, Dennd6b, Dguok,
Dhdh, Dhodh, Dhps, Dhrs7b, Dhx15, Dhx29, Dhx38, Dlg1, Dmac2, Dmtf1, Dna2, Dnaaf4, Dnaja2, Dnaja3, Dnajb12, Dnajb14, Dnajb4, Dnajb6, Dnajc22, Dnajc8, Dph6, Dsn1, Dtnb, Dus3l, Dus4l,
Dusp11, Dusp12, Dusp18, Dusp4, Dvl2, Dxz4, Dync2i2, Dynlt2b, E030044B06Rik, E130317F20Rik, E230016K23Rik, Eaf1, Eaf2, Eapp, Ears2, Ebag9, Ebi3, Ebpl, Eci1, Eci2, Edc4, Eed, Eef1akmt2, Eef1e1, Eefsec,
Eeig1, Efcab12, Egln2, Ehmt2, Eif1ax, Eif2a, Eif2d, Eif2s1, Eif2s3x, Eif3a, Eif3d, Eif3l, Eif4enif1, Eif5a, Eif5b, Elavl2, Elf4, Elk4, Eloc, Elp3, Elp6, Emb, Emc4, Emd, Eme1,
Eml3, Eny2, Eogt, Epb41l2, Epb41l5, Epm2aip1, Eprn, Eprs1, Erc1, Ercc1, Ercc4, Ercc6l, Erg28, Ergic2, Esco1, Esd, Etaa1, Etfbkmt, Etohd2, Etv4, Exd1, Exo1, Exoc4, Exoc5, Exosc10,
Exosc8, Eya3, F2rl1, F8a, Fadd, Fads2, Fah, Fahd1, Fam13b, Fam169b, Fam174c, Fam187b, Fam216a, Fam219b, Fam227a, Fam228b, Fam25a, Fam3a, Fam53a, Fam72a, Fan1, Fancc, Fancd2os, Fancf, Fancg,
Fanci, Fancl, Fbxl12os, Fbxl3, Fbxo22, Fbxo38, Fbxo4, Fbxo42, Fbxo47, Fbxo5, Fbxo9, Fbxw11, Fcho2, Fchsd2, Fdx2, Fdxacb1, Fdxr, Fen1, Fgf1, Fgfr1op2, Fhl4, Fip1l1, Fkbp1a, Flad1, Flcn,
Flicr, Foxh1, Foxj3, Foxo1, Foxo4, Foxr2, Foxred1, Frat2, Fryl, Fsaf1, Ftsj1, Fundc2, Fus, Fut9, Fv1, Fxn, Fxr1, Fzd10, Fzd7, G2e3, G6pc3, G730013B05Rik, Gabarap, Gabpb2, Galc,
Galnt1, Galnt9, Ganab, Gas1, Gas2l3, Gcdh, Gcn1, Gdi1, Gemin2, Gemin7, Gen1, Gfm2, Gga1, Ggnbp1, Galt, Ghdc, Gimap9, Gins1, Gla, Glipr2, Glmn, Glrx2, Glt8d1, Glul, Gm10549,
Gm10640, Gm11346, Gm13286, Gm13580, Gm16062, Gm16845, Gm20604, Gm2518, Gm38431, Gm4013, Gm4890, Gm5129, Gm5464, Gm5617, Gm6787, Gm9895, Gm9920, Gmfb, Gmfg, Gmnn, Gmpr2, Gmps, Gnai3, Gnb2, Gng2,
Gngt2, Gnl3, Gnpat, Gnpnat1, Golm1, Golph3l, Gosr2, Gpa33, Gpat4, Gpatch2, Gpatch8, Gpr137, Grhl3, Gstcd, Gstt3, Gtf2f1, Gtf3c2, Gtpbp3, Gtpbp4, Gtpbp8, Gsr, H2ac25, H2bc15, H2bc27, H3c7,
H3f3b, Hacl1, Haus3, Haus4, Hccs, Hddc2, Hdhd2, Hdlbp, Hemk2, Hexb, Higd1a, Hint3, Hltf, Hmbs, Hmgb1, Hmmr, Hmox1, Hnrnpa2b1, Hnrnpd, Hnrnpdl, Hnrnpf, Hnrnph3, Hnrnpk, Hook3, Hp1bp3,
Hsd17b10, Hsd17b11, Hsd17b12, Hsf2, Hspa13, Hspbap1, Htatsf1, Hus1, Huwe1, Hypk, Iars1, Idh1, Idh3g, Idi1, Idua, Ifi35, Ifitm1, Ifitm7, Ift122, Igll1, Il15, Il17d, Il17rd, Il4i1b, Ilf2,
Immt, Inca1, Ing3, Ino80c, Ints13, Ints14, Ints8, Ints9, Ipo7, Irf2bpl, Irf3, Isy1, Itfg1, Itfg2, Itga3, Itm2b, Itpr3, Iws1, Izumo4, Jmjd4, Jmjd7, Jmjd8, Josd1, Jtb, Kank1,
Kansl2, Kat5, Kat7, Kat8, Katnal2, Kbtbd2, Kcnrg, Kctd10, Kctd12b, Kctd4, Kdm4a, Kdm5b, Kdm5c, Kdm6a, Kdsr, Kif15, Kif1c, Mpp1, Kif20b, Kif21a, Kif22, Kif23, Kif24, Kif2c, Kif4, Klf6,
Klf7, Klf8, Klf9, Klhdc3, Klhdc4, Klhl11, Klhl9, Kmt5a, Knl1, Kpna1, Kpna2, Kpna6, Krcc1, Krit1, Lactb2, Lamb1, Lamc1, Lamp2, Lamtor4, Larp4b, Larp7, Lca5, Lcmt2, Lcorl, Ldha,
Ldlr, Lekr1, Lemd3, Leng9, Letm2, Lhfpl7, Lig3, Lin52, Tgs1, Lin9, Liph, Lipt2, Lman2, Lmnb1, Lpcat1, Lrch1, Lrrn4, Lrrc40, Lrrc41, Lrrc49, Lrrc51, Lrrc61, Lsm1, Lsm12, Lsm2, Lst1,
Ltb4r2, Luc7l, Ly6g6e, Lyrm2, Lysmd1, Lztr1, Mab21l3, Mad2l1, Mad2l2, Mageh1, Magi3, Maip1, Malsu1, Manea, Map1s, Map2k2, Map3k10, Map4, Marcksl1, Marf1, Mark2, Mau2, Mb21d2, Pcm1, Mccc1,
Mcph1, Mcts1, Mdm2, Mdn1, Meaf6, Med1, Med18, Med24, Med25, Med28, Melk, Memo1, Mettl14, Mettl15, Mettl16, Mettl18, Mettl26, Mettl3, Mettl4, Mettl6, Mfge8, Mga, Mgat5, Mgme1, Mia,
Mib1, Mical1, Mief2, Mif4gd, Mir17hg, Mir1893, Mir1934, Mir1981, Mir19b-1, Mir19b-2, Mir20b, Mir25, Mir290a, Mir291a, Mir302b, Mir302c, Mir3061, Mir3063, Mir3091, Mir320, Mir330, Mir484, Mir5100, Mir707, Mir760,
Mir762, Mir92-1, Mir92-2, Mir93, Mirlet7i, Mis12, Mlh1, Mlst8, Mlx, Mmut, Mnat1, Mnmip1, Mob4, Mobp, Mog, Morc2a, Morc3, Mospd3, Mpdu1, Mphosph6, Mphosph9, Mplkip, Mpp7, Mpzl2, Mpzl3,
Mre11a, Mri1, Mrm2, Mrpl13, Mrpl15, Mrpl16, Mrpl24, Mrpl27, Mrpl33, Mrpl42, Mrpl43, Mrpl48, Mrpl52, Mrpl57, Mrpl58, Mrps16, Mrps18b, Mrps28, Mrtfb, Msantd3, Msh2, Msh4, Msl3, Msmo1, Msto1,
Mta2, Mtap, Mtbp, Psap, Mterf3, Mtg2, Mtln, Mtrf1, Mus81, Myadm, Mybbp1a, Mybl1, Myh9, Myl12a, Myo1c, Myrf, Naa10, Naa20, Naa38, Naca, Nagk, Nanos3, Nat10, Nbdy, Nbr1,
Ncapg, Ncaph, Ncbp1, Nckap1, Ncoa3, Ncstn, Nde1, Ndel1, Ndfip1, Ndufa11, Ndufa2, Ndufaf5, Ndufb10, Ndufb2, Ndufb5, Ndufb7, Ndufc1, Ndufs1, Ndufs6, Ndufs7, Ndufs8, Nedd8, Neil2, Nek2, Nemp2,
Nfkbia, Nfs1, Ngrn, Nhej1, Nhlrc3, Nhp2, Niban1, Nipa2, Nlrc4, Noct, Nol7, Nono, Nop10, Nop56, Nop58, Nosip, Noxo1, Nphs1os, Npm3, Nprl3, Nqo2, Nr1h2, Nr2c2ap, Nrep, Nrm,
Nsa2, Nsd1, Nsrp1, Nsun4, Nsun5, Nsun6, Nubp1, Nucb1, Nudcd1, Nudcd3, Nudt1, Nudt5, Nudt7, Nudt8, Nuf2, Nufip2, Nup205, Nup35, Nup43, Nup62, Nupr1, Nxf1, Oacyl, Oas1c, Ociad1,
Odad4, Odf2l, Oga, Oip5os1, Olfml3, Olig1, Olig2, Opa3, Orai3, Orc1, Orc4, Orc5, Orc6, Ormdl1, Osgepl1, Otub1, Otud5, Oxnad1, Pafah1b2, Pafah1b3, Pagr1a, Paics, Paip2, Pak1ip1, Pak2,
Pakap, Papola, Papolg, Pard6a, Parp16, Parp3, Pars2, Patz1, Pawr, Pbk, Pbld2, Pbx3, Pbxip1, Pcbd2, Pclo, Pcyt2, Pdap1, Pdcd10, Pdcd7, Pdcl, Pdcl3, Pde12, Pdf, Pdik1l, Pdp2,
Pdss1, Pdss2, Pdxdc1, Peak1, Pecam1, Pef1, Peli1, Pex11b, Pex12, Pex19, Pex6, Pex7, Pfas, Pfn4, Pgap3, Pgghg, Pggt1b, Pgm2l1, Pgpep1l, Phactr4, Phb1, Phc1, Phf14, Phf20, Phf6,
Phkb, Phlda3, Phrf1, Phtf1, Phyh, Phykpl, Pick1, Pign, Pigo, Pigyl, Pih1d2, Pik3r4, Pip4p2, Pipox, Pja2, Plag1, Platr21, Platr26, Platr9, Plcxd1, Plekha4, Plekhh1, Plekhj1, Plin2, Plk1,
Plod3, Plp2, Plpbp, Plpp5, Plscr3, Plxdc2, Plxnb2, Pm20d1, Pmaip1, Pml, Pmpcb, Pms1, Pmvk, Pnisr, Pnkp, Pnpla6, Pnrc1, Pnrc2, Pola1, Pole2, Polh, Poli, Polm, Poln, Polr1a,
Polr2g, Polr2i, Polr3b, Polr3gl, Pom121, Pomgnt1, Pomk, Pomt2, Pop7, Pot1a, Pou2f1, Ppa1, Ppat, Ppcs, Pphln1, Ppig, Ppil1, Ppil3, Ppm1f, Ppp1ca, Ppp1r12a, Ppp1r36dn, Ppp2r1a, Ppp2r5d, Ppp2r5e,
Ppp3cb, Ppp4r3a, Ppp6r2, Pqbp1, Pradc1, Prc1, Prcc, Prdm15, Prdx4, Prdx5, Prkcsh, Prmt7, Prorp, Pros1, Prpf3, Prpf4b, Prpsap1, Prr12, Prr14, Prrc2c, Prss48, Psip1, Psma3, Psma5, Psma7,
Psmb1, Psmb4, Psmb5, Psmc5, Psmc6, Psmd12, Psmd14, Psmd2, Psmd5, Psmd7, Psme3, Psmg4, Pspc1, Psph, Pstpip1, Ptbp1, Ptbp3, Ptch2, Pten, Ptk7, Ptov1, Ptpn14, Ptpn2, Ptpn21, Lars1,
Ptrh2, Ptrhd1, Pttg1ip, Pum1, Pum2, Pura, Purb, Pus3, Pym1, Pyurf, Qtgal, R3hcc1l, RAB1, Rab10, Rab10os, Rab11a, Rab13, Rab21, Rab25, Rab26os, Rab34, Rab42, Rab5b, Rab9, Rabif,
Rabl3, Rack1, Rad17, Rad23b, Rad51b, Rad9a, Ramacl, Ranbp2, Ranbp9, Rap1gds1, Rap2c, Rapgef6, Rasgef1a, Rassf7, Rassf9, Raver1, Rbbp5, Rbbp7, Rbfox2, Rbl1, Rbm25, Rbm33, Rbm3os, Rbm4b, Rbm7,
Rbm8a, Rbms2, Rbmx, Rbmxl2, Rbpms2, Rcbtb1, Rcc1, Rccd1, Rchy1, Rdh13, Pan2, Rexo1, Rexo4, Rexo5, Rfc4, Rfwd3, Rgl2, Rhbdd1, Rheb, Rhebl1, Ric1, Rictor, Rims2, Rinl, Ripor1,
Rmdn2, Rmi1, Rmp24, Rnaseh2b, Rnaseh2c, Rnf111, Rnf135, Rnf145, Rnf146, Rnf149, Rnf167, Rnf224, Rnf34, Rnf6, Rnf8, Rngtt, Rnpc3, Rnu11, Robo4, Rock1, Romo1, Rp2, Rpain, Rpap1, Rpf1,
Rpf2, Rpl19, Rpl22l1, Rpl36a, Rpl39, Rpl4, Rpl7l1, Rplp2, Rpn1, Rpp14, Rpp38, Rprd1a, Rprd1b, Rps13, Rps14, Rps23rg1, Rps25, Rps27, Rps27l, Rps27rt, Rps29, Rps7, Rps9, Rpusd2, Rragb,
Rras2, Rrbp1, Rrn3, Rrp36, Rsbn1, Rsrc2, Rsrp1, Rtel1, Rtn3, Rtn4, Rtn4ip1, Rufy1, Rwdd2b, Rybp, S100a11, Sac3d1, Safb, Samd1, Samd10, Samm50, Sart3, Saysd1, Scaf8, Scamp4, Scand1,
Scarna2, Scfd1, Scn2b, Scn3a, Scnm1, Sco2, Scpep1os, Scrn2, Sdf4, Sdha, Tdh, Sec11a, Sec24a, Sec24c, Sec61g, Sec62, Secisbp2, Seh1l, Selenof, Selenoh, Selenop, Selenot, Senp5, Senp6, Senp8,
Serinc3, Serpinb6c, Serping1, Sertad2, Setd2, Setd3, Setd4, Setd6, Setmar, Sf3a1, Sf3b1, Sf3b2, Sf3b6, Sfpq, Sfr1, Sgf29, Sgk1, Sgms1os1, Sgpl1, Sgsm2, Sh2b1, Sh3bgrl3, Sh3bp5l, Sharpin, Shoc2,
Siae, Sipa1l3, Six4, Six5, Ska1, Ska3, Skp1, Slain2, Slc10a7, Slc12a7, Slc16a13, Slc16a6, Slc25a10, Slc25a14, Slc25a38, Slc25a51, Slc27a2, Slc2a1, Slc33a2, Slc35a1, Slc35a4, Slc35b1, Slc35e2, Slc38a1, Slc38a7,
Slc39a2, Slc40a1, Slc43a2, Slc46a1, Slc52a2, Slc5a11, Slc61a1, Slc6a9, Slc75a1, Slc7a7, Slirp, Slx1b, Slx4ip, Smad2, Smad5, Smad6, Smarca4, Smarcad1, Smarcal1, Smarcb1, Smarcd2, Smarce1, Smc1a, Smc2, Smc4,
Smc6, Smchd1, Smg5, Smg6, Smg7, Smg9, Smim30, Smim8, Smyd5, Snap47, Snapc5, Snapin, Snf8, Snhg5, Snhg7, Snhg8, Snora24, Snora26, Snora2b, Snora64, Snora78, Snora7a, Snord104, Snord15a, Snord22,
Snord49b, Snord52, Snord58b, Snord85, Snrnp200, Snrnp35, Snrnp48, Snrnp70, Snrpa, Snrpd1, Snrpe, Snupn, Snx12, Snx13, Snx14, Snx15, Snx33, Sp3os, Spag1, Spag5, Spag7, Spata17, Spcs1, Spdl1, Specc1l,
Spice1, Spidr, Spin4, Spmap1, Spns1, Sppl2a, Spred2, Spred3, Spta1, Sqstm1, Srd5a3, Srebf1, Srgap2, Srp14, Srr, Srsf11, Srsf2, Srsf4, Srsf5, Srsf6, Srsf7, Ss18, Ss18l1, Ssbp1, Ssr4,
Stam2, Stamos, Steap2, Stmn2, Stn1, Stpg2, Strip1, Stx16, Stx5a, Sugp1, Sugp2, Sulf1, Sumf2, Supt16, Supt3, Supt4a, Syk, Synj2bp, T2, Tacc3, Taf1, Taf1d, Taf9, Taok2, Tbc1d32,
Tbcb, Tbce, Tbck, Tbl1x, Tbrg1, Tbrg4, Tbx3os1, Tceanc, Tceanc2, Tcf3, Tcn2, Tcp1, Tdp2, Tedc1, Tedc2, Tefm, Tek, Ten1, Polk, Tent4b, Terc, Terf1, Tesk2, Tet2, Tfam,
Tfg, Tgfbrap1, Tgif1, Tgoln1, Thap11, Thap6, Them4, Themis, Thoc1, Thrap3, Thtpa, Thumpd2, Thyn1, Tial1, Timm9, Timp1, Tinagl1, Tinf2, Tiprl, Tjap1, Tk1, Tlcd2, Tlk1, Tm7sf2, Tm9sf3,
Tm9sf4, Tmco4, Tmed1, Tmem106a, Tmem116, Tmem126a, Tmem138, Tmem139, Tmem143, Tmem147, Tmem14a, Tmem161b, Tmem179b, Tmem208, Tmem209, Tmem216, Tmem223, Tmem230, Tmem258, Tmem33, Tmem39b, Tmem40, Tmem42, Tmem47, Tmem50a,
Tmem53, Tmem59, Tmem68, Tmem87a, Tmem87b, Tmppe, Tmprss12, Tnfaip1, Tnfsf12, Tnrc6a, Toe1, Tomm40l, Tomm70a, Tonsl, Top2a, Top3b, Topors, Tor1aip1, Tor1b, Tpd52l2, Tpx2, Tra2a, Traf3ip2os1, Tram1, Trappc2b,
Trappc4, Trappc5, Treml2, Trib1, Trim23, Trim27, Trim28, Trim34a, Trim36, Trim41, Trim54, Trim56, Trim6, Trim71, Trip13, Trip6, Trmo, Trmt11, Trmt112, Trmt1l, Trp53bp2, Trpm7, Tsacc, Tsc1, Tsen34,
Tsg101, Tsix, Tsn, Tspan14, Tspan31, Tsr1, Tstd2, Ttc17, Ttc23, Ttc32, Ttf1, Ttll5, Tuba1a, Tuba1b, Tubgcp4, Tusc3, Tut1, Tvp23a, Txlna, Txlnb, Txndc15, Txndc17, Txndc9, Txnl4a, Tyw3,
Tyw5, U2af1l4, Ubald1, Ubap1, Ubap2, Ubap2l, Ubc, Ubd, Ube2d-ps, Ube2d3, Ube2k, Ube2n, Ube2r2, Ube2s, Ube3b, Ube4b, Ubl3, Ubl4a, Ubl5, Ubl7, Ubqln2, Ubxn2a, Ubxn6, Ufsp1, Unk,
Upf3b, Upk2, Uqcc1, Uqcrb, Uqcrc2, Urah, Uros, Usb1, Use1, Usp1, Usp11, Usp44, Usp47, Utp18, Utp6, Uxt, Vamp8, Vasp, Vcan, Vcf2, Vegfc, Vps26c, Vps35, Vps36, Vps37a,
Vps72, Vrk2, Vrk3, Vwa8, Wac, Wasf1, Wbp11, Wdr11, Wdr33, Wdr43, Wdr44, Wdr45, Wdr6, Wdr83, Wee1, Wipf2, Wnk1, Wrn, Wsb1, Wwox, Wwp1, Xiap, Rad51, Xrn1, Yars2,
Yeats4, Yipf6, Yju2, Yme1l1, Ythdc1, Ythdf3, Ywhab, Ywhae, Ywhaq, Zbed3, Zbed5-ps, Zbtb21, Zbtb22, Zbtb26, Zbtb3, Zc3h11a, Zc3h14, Zc3h6, Zc3h7b, Zcchc2, Zcchc9, Zcrb1, Zdhhc5, Zfand2b, Zfand5,
Zfhx2, Zfp110, Zfp143, Zfp160, Zfp182, Zfp212, Zfp229, Zfp26, Zfp260, Zfp266, Zfp282, Zfp317, Zfp319, Zfp322a, Zfp324, Zfp335, Zfp367, Zfp36l2, Zfp37, Zfp382, Zfp386, Zfp397, Zfp407, Zfp414, Zfp426,
Zfp428, Zfp438, Zfp459, Zfp472, Zfp473, Zfp493, Zfp51, Zfp52, Zfp54, Zfp563, Zfp572, Zfp60, Zfp605, Zfp607b, Zfp61, Zfp619, Zfp628, Zfp637, Zfp653, Zfp658, Zfp668, Zfp672, Zfp689, Zfp710, Zfp712,
Zfp719, Zfp748, Zfp760, Zfp763, Zfp771, Zfp78, Zfp780b, Zfp781a, Zfp784, Zfp788, Zfp809, Zfp81, Zfp82, Zfp830, Zfp84, Zfp846, Zfp85, Zfp850, Zfp865, Zfp866, Zfp867, Zfp868, Zfp869, Zfp871, Zfp873,
Zfp882, Zfp90, Zfp930, Zfp943, Zfp945, Zfp946, Zfp948, Zfp951, Zfp958, Zfp961, Zfp963, Zfyve26, Zkscan6, Zmat5, Zmym6, Zmynd12, Zscan10, Zscan21, Zscan29, Zswim3, Zswim7, Zswim9
